negative regulation of UDP-N-acetylglucosamine biosynthetic process
Macaca mulatta, Gene Ontology annotations

Any process that stops, prevents or reduces the frequency, rate or extent of the UDP-N-acetylglucosamine biosynthetic process.

Identifier: GO:0106279
Parent terms: is a negative regulation of biosynthetic process; is a negative regulation of phosphorus metabolic process; is a negative regulation of nucleobase-containing compound metabolic process; is a negative regulation of small molecule metabolic process; is a regulation of UDP-N-acetylglucosamine biosynthetic process
Regulates: negatively regulates UDP-N-acetylglucosamine biosynthetic process
Aspect: biological process
Evidence codes: IEA electronic annotation

Genes annotated directly (1):
- AMDHD2 (amidohydrolase domain containing 2): involved in, IEA
